# positive regulation of mitochondrial RNA catabolic process

Organism: Gallus gallus
Source: Gene Ontology annotations
Aspect: biological process
Evidence codes: IEA electronic annotation; ISS sequence or structural similarity

Any process that activates or increases the frequency, rate or extent of the chemical reactions and pathways involving catabolism in the mitochondrion of RNA transcribed from the mitochondrial genome.

Genes annotated directly (3):
- GRSF1 (G-rich RNA sequence binding factor 1): involved in, IEA
- PNPT1 (polyribonucleotide nucleotidyltransferase 1): involved in, IEA
- SUPV3L1 (Suv3 like RNA helicase): involved in, IEA; ISS

Identifier: GO:0000962
Parent terms: is a regulation of mitochondrial RNA catabolic process; is a positive regulation of catabolic process; is a positive regulation of RNA metabolic process
Regulates: positively regulates mitochondrial RNA catabolic process
